GO term: negative regulation of programmed cell death
Species: Danio rerio
Database: Gene Ontology annotations
Description: Any process that stops, prevents, or reduces the frequency, rate or extent of programmed cell death, cell death resulting from activation of endogenous cellular processes.
Identifier: GO:0043069
Synonyms: down regulation of programmed cell death; down-regulation of programmed cell death; downregulation of programmed cell death
Parent terms: is a regulation of programmed cell death; is a negative regulation of cellular process
Regulates: negatively regulates programmed cell death
Child terms with annotated genes: negative regulation of apoptotic process (135); negative regulation of retinal cell programmed cell death (1); negative regulation of programmed necrotic cell death (1); negative regulation of ferroptosis (2)
Aspect: biological process
Evidence codes: IBA biological aspect of ancestor; IEA electronic annotation; IMP mutant phenotype

Genes annotated directly (5):
- tm7sf3 (transmembrane 7 superfamily member 3): involved in, IBA
- ntf3 (neurotrophin 3): acts upstream of or within, IMP PMID:11023682
- birc2 (baculoviral IAP repeat containing 2): involved in, IEA
- birc7 (baculoviral IAP repeat containing 7): involved in, IEA
- atg5 (ATG5 autophagy related 5 homolog (S. cerevisiae)): involved in, IEA

Further genes annotated to more specific terms (138):
acd, adprs, agap2, aifm2, akt3b, aldh7a1, apex1, api5, arel1, aurkb, bcl2b, bcl2l10, bcl2l16, bcl6aa, bcor, birc6, brca2, c1ql4l, capn12, capn3b, casp17, casp3b, cbln5, cdk10, chd8,
chuk, ciapin1, cntf, cops5, cpeb4a, crlf1b, crx, cryabb, ddb1, ddias, dstyk, erbb3a, erbb4a, faim2b, faimb, fgf3, gdnfa, glra4a, gper1, grinab, heatr1, herpud1, hgfa, hyou1, kdm5c,
kif14, lamtor5, lrrc14b, mapk7, mdm2, mdm4, mpv17l, mtdhb, naa35, naa38, nes, ngfa, ngfb, nme5, ntf4, ntrk3a, ogg1, phip, pim2, pim3, pimr100, pimr109, pimr117, pimr124, pimr140,
pimr141, pimr142, pimr151, pimr154, pimr156, pimr157, pimr158, pimr167, pimr175, pimr211, pimr64, pimr65, pimr66, pimr67, pimr68, pimr81, ppm1kb, prdm9, psenen, ptmaa, ptmab, rela, retreg1, rhoab, rnf2,
rnf34a, rnf34b, selenow2b, sh3rf1, sh3rf2, si:ch211-222l21.1, si:ch211-284o19.8, si:ch73-383l1.1, si:ch73-40a2.1, si:dkey-112g5.3, si:dkey-1k23.3, si:dkey-265c15.9, si:dkey-93l1.6, snx13, snx7, spast, src, supv3l1, syvn1, tfap2a, tiprl, tmbim1a, tmbim6, tnfrsf18, toporsa,
tpt1, triap1, tsc22d1, tsc22d3, ube2z, vax1, vax2, vstm2la, vstm2lb, xrcc5, yaf2, yap1, yju2
